Experiment (factor, cell type, genome): REST NEURALCELL HG19
Species: Homo sapiens
Database: ChEA3, ENCODE ChIP-seq library
Content: genes bound by the factor in one ENCODE ChIP-seq experiment

Putative targets (659):
AACS, AAK1, AARS1, AASDH, ABCC5, ABHD13, ABHD5, ACADSB, ACBD3, ACOT8, ACOX1, ACTR3, ACVR1B, ADD1, AGL, AGO3, AIMP2, ALKBH1, ALS2, AMBN, ANKMY2, ANKRD10, ANKRD34A, AP1AR, AP3S1,
AP5M1, APBA1, APBB3, APOM, APTX, AQR, ARF6, ARID4B, ARL6IP1, ARL6IP6, ARMC1, ARPC5, ASB3, ASF1A, ASPH, ASXL2, ATAD2, ATAD2B, ATG12, ATG2B, ATP5F1E, ATP6V0D1, ATP6V1C1, ATXN7L2, AZIN2,
BBS2, BCAS2, BCL2L13, BCLAF1, BMPR2, BOD1L1, BPGM, BRAP, BRD8, BTD, CACNA1C, CACNA2D2, CALCRL, CAMK2A, CAMSAP2, CANX, CBLL1, CBX3, CCDC134, CCDC77, CCNG2, CCNI, CCNT2, CCT6A2P, CCT6B,
CCT8, CD24, CD2AP, CDC37L1, CDK13, CDK19, CDK8, CELF3, CELF4, CELF6, CENPP, CEP192, CEP350, CERS5, CETN3, CFL1P1, CHCHD7, CHERP, CHRNB2, CIAO3, CIAPIN1, CITED2, CLIP1, CNBP, CNOT1,
CNOT6L, CNPY4, CNTN6, CNTNAP2, COA4, COMMD1, COMMD10, COMMD3, COMMD3-BMI1, COPB2, COPE, COPS2, COPS3, COPS6, COPS7A, COQ9, COX7A2, CPEB4, CPSF2, CRISPLD1, CRLS1, CSGALNACT2, CSKMT, CSNK2A1, CTH,
CTNNB1, CTR9, CTU2, CUTC, CWC15, CYB5R4, CYCS, DAZAP2, DDB1, DDX20, DDX5, DDX50, DDX54, DDX59, DENR, DESI1, DHCR24, DHTKD1, DIDO1, DISC2, DNAAF5, DNAH6, DNAJC19, DNAJC27, DNAJC27-AS1,
DOK6, DOLK, DOT1L, DPH5, DPM1, DRG1, DROSHA, DUSP12, DUSP3, DYNLL2, ECE1, EED, EIF3J, ELOB, EMG1, EPM2AIP1, ERCC5, ERRFI1, ETF1, EXOC5, EXOC8, EXOSC10, FADS2, FAHD1, FAHD2A,
FAM13B, FAM204A, FAU, FBXW2, FGFR1OP2, FH, FKBP15, FKBP7, FKTN, FN3KRP, FOXP1, FRA10AC1, FRG1, FTH1, FUS, FYRD1, GABPB1-IT1, GABRA3, GAK, GAS5, GBA1, GEMIN2, GGCX, GIT2, GLMN,
GLYR1, GMEB2, GNB1L, GOLGA1, GOLPH3, GOT1, GPN3, GPR107, GPR158, GRIP1, GRM2, GSTCD, GTF2I, H2AC20, H2BC8, H3C11, HACL1, HAGH, HCFC2, HINT2, HMGN2, HNRNPA0, HNRNPA3, HNRNPDL, HNRNPH1,
HNRNPR, HSPA13, HSPA14, HUNK, IDH1, IDH3G, IFNAR1, IFT74, IGHMBP2, IKZF5, INTS12, INTS13, INTS5, INVS, IRS2, ITFG1, ITGB1, JMJD6, JOSD2, KBTBD4, KCMF1, KCTD13, KDM4D, KDM5A, KIAA1143,
KIF15, KIF20A, KMT2A, KMT5B, KRCC1, KTI12, LAMP1, LASP1, LEO1, LIAS, LIG4, LIMS1, LINS1, LIX1, LRPAP1, LSM1, LSM3, MAGOH, MAN1B1, MANSC1, MAP2K4, MAP4K3, MAPKBP1, MARCHF7, MBD5,
MBNL2, MDP1, MED1, MED23, MED8, MEF2A, METAP2, METTL23, MEX3B, MGAT2, MGAT4C, MIA3, MIB1, MICOS10, MICU2, MIR1538, MIR1915, MIR4470, MIR4705, MIR4754, MIR639, MIR760, MIRLET7I, MKRN2, MPV17,
MRM2, MRPL12, MRPL15, MRPL16, MRPL20, MRPL21, MRPL39, MRPL48, MRPL49, MRPL50, MRPL51, MRPS10, MRPS11, MRPS27, MXD1, MYLIP, MYLK-AS1, NAA20, NCOA3, NCSTN, NDST4, NDUFA7, NDUFS3, NDUFS7, NEMF,
NEO1, NFAT5, NIF3L1, NMNAT2, NOL10, NOL8, NPHP4, NRIP1, NRP2, NSL1, NSUN3, NTMT2, NUAK2, NUCB2, NUCLEOLIN, NUDCD1, NUDT1, NUDT9, NUP160, NUP188, OGDHL, OLMALINC, OST4, PAAF1, PABIR1,
PACRGL, PAF1, PAIP2B, PAK1IP1, PANK3, PARK7, PASK, PCBP1, PCDH10, PCNP, PDSS1, PDZD8, PEG10, PEMT, PET117, PEX12, PEX16, PGAP1, PGAP2, PGK1, PHACTR1, PHB2, PHTF2, PIGT, PIK3CA,
PLEKHJ1, PLPP6, PMVK, POLDIP3, POLR1A, POLR2A, POLR3C, POLR3GL, PPFIA3, PPM1G, PPP4R1, PRDM4, PRDX3, PRDX5, PRDX6, PRKACB, PRKRA, PRMT7, PRPF8, PSAT1, PSMA3-AS1, PSMC5, PSMC6, PSMD2, PTCD3,
PTMA, PTPN5, PWWP2A, RAB30, RAD50, RALA, RALY, RANBP10, RARB, RASAL2, RBBP9, RBM22, RBM23, RBM25, RBM28, RBM8A, RCBTB1, RCN1, RETREG3, RFC4, RFXANK, RIC8B, RIMKLB, RMDN3, RMND1,
RMND5B, RNASEH1, RNASEH1-DT, RNF166, RNF19A, RNF4, RNU11, RPAP1, RPAP2, RPL13, RPL14, RPL15, RPL23, RPL3, RPL35, RPL35A, RPL36A, RPL36A-HNRNPH2, RPL36AL, RPL37, RPL41, RPL7A, RPL7L1, RPL9, RPLP0,
RPRD1A, RPS26, RPS6, RPS6KA5, RPS9, RRAGD, RRP1, RRP15, RSL1D1, RSRC2, RUNDC1, SAFB2, SAMD14, SAP30BP, SCAF4, SDHC, SEC22C, SEC62, SELENOI, SELENOK, SELENOW, SENP6, SETD7, SF3B3, SH3GLB1,
SHARPIN, SIK3, SIKE1, SLC25A4, SLC37A1, SLC39A3, SLC39A6, SLC43A2, SLC48A1, SLC50A1, SLC7A6OS, SLIRP, SMAD4, SMC3, SMG9, SMNDC1, SNAPC3, SNHG1, SNHG5, SNRNP27, SNRPB, SOCS3, SOS2, SPAG16, SPAG9,
SPATA7, SPCS3, SPHK2, SPTLC1, SQLE, SRP68, SRRM3, SRRT, SSBP2, ST7L, STAM, STAT3, STK16, STMN3, STRADB, STX18-AS1, STX5, SYAP1, SYNJ1, SZT2, TAF12, TAF1D, TAF2, TAOK1, TARS1,
TATDN3, TBC1D9, TDG, TDP2, TECR, TFAP4, TGS1, THAP2, THOC1, TIAM1, TIGD4, TIGD7, TINF2, TIPARP, TKFC, TLNRD1, TM2D2, TMED2, TMED4, TMEM126A, TMEM128, TMEM138, TMEM175, TMEM183A, TMEM183BP,
TMEM192, TMEM209, TMEM39B, TMEM41B, TMEM87A, TOMM22, TOMM7, TOMM70, TOP3A, TOR2A, TP53INP2, TPST1, TRAPPC8, TRIM2, TRIM28, TRIM46, TRIP11, TRIP4, TRPC1, TSC1, TSC22D2, TSEN2, TTC21B, TTC32, TTLL5,
TUBB2A, TUBE1, TUBG1, TYK2, TYW5, U2SURP, UBA52, UBAP2, UBB, UBXN1, UCHL1, UCHL5, UMPS, UNC13A, UNC50, UNC80, UQCRQ, URM1, USE1, USP22, USP48, USP6NL, VAPA, VASH1, VIRMA,
VPS11, VPS25, VPS26C, VPS33B, VPS4B, WBP11, WDFY2, WDFY3, WDR31, WDR4, WDR5B, WDR7, WRN, XKR7, XPC, YAE1, YME1L1, ZBED5, ZBTB18, ZBTB20, ZBTB4, ZC3H3, ZER1, ZFC3H1, ZFYVE26,
ZKSCAN7, ZMAT2, ZNF10, ZNF112, ZNF141, ZNF143, ZNF174, ZNF18, ZNF281, ZNF295-AS1, ZNF300, ZNF397, ZNF408, ZNF426, ZNF43, ZNF461, ZNF474, ZNF546, ZNF614, ZNF682, ZNF703, ZNF74, ZNF75A, ZNF76, ZNF781,
ZNF830, ZNF846, ZNHIT6, ZSCAN12, ZSCAN25, ZSCAN31, ZSCAN9, ZSWIM3, ZWILCH
